# HNF4A (hepatocyte nuclear factor 4 alpha)

Organism: Homo sapiens
Source: TransmiR v3, ChIP-seq

Level 1: binding at a predicted promoter (458):
hsa-let-7a-2, hsa-let-7a-3, hsa-let-7b, hsa-let-7e, hsa-mir-100, hsa-mir-101-1, hsa-mir-101-2, hsa-mir-10393, hsa-mir-10396a, hsa-mir-10398, hsa-mir-10399, hsa-mir-103a-1, hsa-mir-10401, hsa-mir-10523, hsa-mir-10526, hsa-mir-107, hsa-mir-11401, hsa-mir-1184-3, hsa-mir-1185-1, hsa-mir-1185-2, hsa-mir-1200, hsa-mir-1208, hsa-mir-12115, hsa-mir-12118, hsa-mir-12121,
hsa-mir-12124, hsa-mir-12125, hsa-mir-12126, hsa-mir-12127, hsa-mir-12128, hsa-mir-12136, hsa-mir-1225, hsa-mir-1227, hsa-mir-1228, hsa-mir-1229, hsa-mir-122b, hsa-mir-1237, hsa-mir-1238, hsa-mir-1243, hsa-mir-1244-3, hsa-mir-1255b-2, hsa-mir-1256, hsa-mir-125a, hsa-mir-125b-1, hsa-mir-126, hsa-mir-1260b, hsa-mir-1268a, hsa-mir-1272, hsa-mir-1276, hsa-mir-128-2,
hsa-mir-1284, hsa-mir-1287, hsa-mir-1290, hsa-mir-1293, hsa-mir-1294, hsa-mir-1296, hsa-mir-1301, hsa-mir-1302-10, hsa-mir-1302-2, hsa-mir-1302-3, hsa-mir-1302-5, hsa-mir-1302-7, hsa-mir-1302-9, hsa-mir-1304, hsa-mir-1305, hsa-mir-130a, hsa-mir-130b, hsa-mir-137, hsa-mir-141, hsa-mir-144, hsa-mir-146a, hsa-mir-146b, hsa-mir-153-2, hsa-mir-1537, hsa-mir-181a-2,
hsa-mir-181b-2, hsa-mir-1825, hsa-mir-185, hsa-mir-188, hsa-mir-1908, hsa-mir-1915, hsa-mir-194-1, hsa-mir-195, hsa-mir-196a-2, hsa-mir-200c, hsa-mir-210, hsa-mir-211, hsa-mir-215, hsa-mir-219a-1, hsa-mir-22, hsa-mir-2355, hsa-mir-2681, hsa-mir-2682, hsa-mir-26a-1, hsa-mir-26a-2, hsa-mir-26b, hsa-mir-28, hsa-mir-29a, hsa-mir-29b-1, hsa-mir-29b-2,
hsa-mir-29c, hsa-mir-301b, hsa-mir-30a, hsa-mir-30c-1, hsa-mir-30e, hsa-mir-3122, hsa-mir-3124, hsa-mir-3127, hsa-mir-3132, hsa-mir-3134, hsa-mir-3138, hsa-mir-3139, hsa-mir-3142, hsa-mir-3145, hsa-mir-3147, hsa-mir-3148, hsa-mir-3151, hsa-mir-3155a, hsa-mir-3157, hsa-mir-3159, hsa-mir-3161, hsa-mir-3163, hsa-mir-3166, hsa-mir-3178, hsa-mir-3179-1,
hsa-mir-3179-2, hsa-mir-3179-3, hsa-mir-3179-4, hsa-mir-3180-1, hsa-mir-3180-2, hsa-mir-3180-3, hsa-mir-3180-4, hsa-mir-3180-5, hsa-mir-3183, hsa-mir-3188, hsa-mir-3193, hsa-mir-3194, hsa-mir-3198-2, hsa-mir-32, hsa-mir-3200, hsa-mir-3202-2, hsa-mir-320e, hsa-mir-325, hsa-mir-335, hsa-mir-338, hsa-mir-33b, hsa-mir-342, hsa-mir-3529, hsa-mir-3614, hsa-mir-3619,
hsa-mir-362, hsa-mir-3622a, hsa-mir-3622b, hsa-mir-3648-1, hsa-mir-3648-2, hsa-mir-3649, hsa-mir-3659, hsa-mir-3661, hsa-mir-3664, hsa-mir-3666, hsa-mir-3671, hsa-mir-3680-1, hsa-mir-3680-2, hsa-mir-3681, hsa-mir-3682, hsa-mir-3688-2, hsa-mir-381, hsa-mir-384, hsa-mir-3908, hsa-mir-3919, hsa-mir-3921, hsa-mir-3922, hsa-mir-3923, hsa-mir-3925, hsa-mir-3939,
hsa-mir-3940, hsa-mir-3944, hsa-mir-3976, hsa-mir-4258, hsa-mir-4260, hsa-mir-4269, hsa-mir-4289, hsa-mir-4304, hsa-mir-4309, hsa-mir-4310, hsa-mir-4313, hsa-mir-4315-1, hsa-mir-4315-2, hsa-mir-4317, hsa-mir-4424, hsa-mir-4429, hsa-mir-4437, hsa-mir-4455, hsa-mir-4469, hsa-mir-4471, hsa-mir-4476, hsa-mir-4479, hsa-mir-4480, hsa-mir-4486, hsa-mir-4489,
hsa-mir-4492, hsa-mir-4497, hsa-mir-4498, hsa-mir-4505, hsa-mir-4513, hsa-mir-4515, hsa-mir-4516, hsa-mir-451a, hsa-mir-4520-2, hsa-mir-4521, hsa-mir-4522, hsa-mir-4524a, hsa-mir-4526, hsa-mir-4530, hsa-mir-4540, hsa-mir-455, hsa-mir-4633, hsa-mir-4637, hsa-mir-4640, hsa-mir-4642, hsa-mir-4644, hsa-mir-4648, hsa-mir-4658, hsa-mir-4660, hsa-mir-4663,
hsa-mir-4667, hsa-mir-4669, hsa-mir-4670, hsa-mir-4672, hsa-mir-4673, hsa-mir-4674, hsa-mir-4678, hsa-mir-4683, hsa-mir-4687, hsa-mir-4690, hsa-mir-4692, hsa-mir-4695, hsa-mir-4696, hsa-mir-4699, hsa-mir-4703, hsa-mir-4705, hsa-mir-4707, hsa-mir-4708, hsa-mir-4710, hsa-mir-4711, hsa-mir-4712, hsa-mir-4716, hsa-mir-4719, hsa-mir-4722, hsa-mir-4726,
hsa-mir-4728, hsa-mir-4729, hsa-mir-4732, hsa-mir-4734, hsa-mir-4738, hsa-mir-4745, hsa-mir-4746, hsa-mir-4747, hsa-mir-4751, hsa-mir-4758, hsa-mir-4761, hsa-mir-4763, hsa-mir-4766, hsa-mir-4774, hsa-mir-4779, hsa-mir-4784, hsa-mir-4785, hsa-mir-4789, hsa-mir-4790, hsa-mir-4794, hsa-mir-4796, hsa-mir-4797, hsa-mir-4802, hsa-mir-484, hsa-mir-487b,
hsa-mir-489, hsa-mir-492, hsa-mir-497, hsa-mir-4999, hsa-mir-499b, hsa-mir-5002, hsa-mir-5004, hsa-mir-500a, hsa-mir-500b, hsa-mir-501, hsa-mir-502, hsa-mir-505, hsa-mir-5088, hsa-mir-5093, hsa-mir-5100, hsa-mir-5187, hsa-mir-5188, hsa-mir-5190, hsa-mir-5192, hsa-mir-5194, hsa-mir-532, hsa-mir-539, hsa-mir-544a, hsa-mir-548au, hsa-mir-548aw,
hsa-mir-548ax, hsa-mir-548h-2, hsa-mir-548j, hsa-mir-548o, hsa-mir-548s, hsa-mir-548v, hsa-mir-548z, hsa-mir-550a-1, hsa-mir-553, hsa-mir-554, hsa-mir-5584, hsa-mir-5588, hsa-mir-5589, hsa-mir-563, hsa-mir-567, hsa-mir-568, hsa-mir-5689, hsa-mir-5696, hsa-mir-5699, hsa-mir-570, hsa-mir-5700, hsa-mir-5702, hsa-mir-5706, hsa-mir-5707, hsa-mir-574,
hsa-mir-5787, hsa-mir-582, hsa-mir-587, hsa-mir-592, hsa-mir-595, hsa-mir-601, hsa-mir-604, hsa-mir-605, hsa-mir-606, hsa-mir-6071, hsa-mir-6072, hsa-mir-6073, hsa-mir-6076, hsa-mir-608, hsa-mir-6080, hsa-mir-6083, hsa-mir-6089-1, hsa-mir-609, hsa-mir-6090, hsa-mir-612, hsa-mir-617, hsa-mir-618, hsa-mir-621, hsa-mir-631, hsa-mir-632,
hsa-mir-634, hsa-mir-636, hsa-mir-639, hsa-mir-641, hsa-mir-645, hsa-mir-6504, hsa-mir-6505, hsa-mir-6506, hsa-mir-651, hsa-mir-6510, hsa-mir-6511a-2, hsa-mir-6513, hsa-mir-6529, hsa-mir-653, hsa-mir-655, hsa-mir-657, hsa-mir-660, hsa-mir-661, hsa-mir-671, hsa-mir-6715a, hsa-mir-6715b, hsa-mir-6717, hsa-mir-6724-1, hsa-mir-6726, hsa-mir-6727,
hsa-mir-6728, hsa-mir-6730, hsa-mir-6731, hsa-mir-6740, hsa-mir-6741, hsa-mir-6744, hsa-mir-6745, hsa-mir-6746, hsa-mir-6751, hsa-mir-6753, hsa-mir-6754, hsa-mir-6760, hsa-mir-6761, hsa-mir-6763, hsa-mir-6769a, hsa-mir-6770-2, hsa-mir-6772, hsa-mir-6775, hsa-mir-6777, hsa-mir-6778, hsa-mir-6782, hsa-mir-6784, hsa-mir-6785, hsa-mir-6786, hsa-mir-6787,
hsa-mir-6789, hsa-mir-6791, hsa-mir-6792, hsa-mir-6796, hsa-mir-6799, hsa-mir-6806, hsa-mir-6811, hsa-mir-6814, hsa-mir-6815, hsa-mir-6821, hsa-mir-6826, hsa-mir-6827, hsa-mir-6831, hsa-mir-6835, hsa-mir-6842, hsa-mir-6843, hsa-mir-6845, hsa-mir-6859-1, hsa-mir-6859-2, hsa-mir-6859-4, hsa-mir-6860, hsa-mir-6867, hsa-mir-6875, hsa-mir-6886, hsa-mir-7-1,
hsa-mir-7-3, hsa-mir-7108, hsa-mir-7109, hsa-mir-7114, hsa-mir-7150, hsa-mir-7157, hsa-mir-7159, hsa-mir-7161, hsa-mir-718, hsa-mir-7704, hsa-mir-7705, hsa-mir-7844, hsa-mir-7845, hsa-mir-7854, hsa-mir-7973-1, hsa-mir-7973-2, hsa-mir-7978, hsa-mir-8057, hsa-mir-8059, hsa-mir-8067, hsa-mir-8071-1, hsa-mir-8071-2, hsa-mir-8082, hsa-mir-8084, hsa-mir-8087,
hsa-mir-874, hsa-mir-885, hsa-mir-889, hsa-mir-938, hsa-mir-944, hsa-mir-9898, hsa-mir-9986, hsa-mir-99b

Level 2: binding at a promoter supported by high-throughput data (209):
hsa-mir-4685, hsa-mir-6721, hsa-mir-1226, hsa-mir-1285-1, hsa-mir-6803, hsa-mir-922, hsa-mir-6890, hsa-mir-1278, hsa-mir-3679, hsa-mir-6757, hsa-mir-103a-2, hsa-mir-8076, hsa-mir-591, hsa-mir-4307, hsa-mir-2909, hsa-mir-6816, hsa-mir-375, hsa-mir-6512, hsa-mir-4654, hsa-mir-339, hsa-mir-4306, hsa-mir-27b, hsa-mir-4448, hsa-mir-6840, hsa-mir-4436b-2,
hsa-mir-6758, hsa-mir-5590, hsa-mir-4518, hsa-mir-3181, hsa-mir-6793, hsa-mir-4727, hsa-mir-1199, hsa-mir-4706, hsa-mir-6836, hsa-mir-1303, hsa-mir-7106, hsa-mir-4735, hsa-mir-4506, hsa-mir-4457, hsa-mir-138-2, hsa-mir-3136, hsa-mir-1322, hsa-mir-6872, hsa-mir-1291, hsa-mir-6810, hsa-mir-23c, hsa-mir-5009, hsa-mir-23b, hsa-mir-762, hsa-mir-6878,
hsa-mir-2278, hsa-mir-616, hsa-mir-6856, hsa-mir-579, hsa-mir-4438, hsa-mir-6865, hsa-mir-1273a, hsa-mir-4263, hsa-mir-2277, hsa-mir-6854, hsa-mir-7703, hsa-mir-4721, hsa-mir-4523, hsa-mir-3646, hsa-mir-548bb, hsa-mir-5581, hsa-mir-4646, hsa-mir-4651, hsa-mir-1258, hsa-mir-1307, hsa-mir-1250, hsa-mir-6844, hsa-mir-559, hsa-mir-1469, hsa-mir-3191,
hsa-mir-6851, hsa-mir-1914, hsa-mir-2110, hsa-mir-4647, hsa-mir-6516, hsa-mir-552, hsa-let-7a-1, hsa-mir-3150a, hsa-mir-6719, hsa-mir-3942, hsa-mir-4312, hsa-mir-5096, hsa-mir-577, hsa-mir-3662, hsa-mir-4470, hsa-mir-6809, hsa-mir-590, hsa-mir-7850, hsa-mir-558, hsa-mir-3128, hsa-mir-5591, hsa-mir-6749, hsa-mir-5092, hsa-mir-3607, hsa-mir-6511b-1,
hsa-mir-6762, hsa-mir-4664, hsa-mir-6729, hsa-mir-4451, hsa-mir-6511b-2, hsa-mir-2116, hsa-mir-6859-3, hsa-mir-6776, hsa-mir-6750, hsa-mir-647, hsa-mir-593, hsa-mir-664a, hsa-mir-135b, hsa-mir-544b, hsa-mir-6833, hsa-mir-4287, hsa-mir-21, hsa-mir-583, hsa-let-7c, hsa-mir-30d, hsa-mir-6081, hsa-mir-33a, hsa-mir-6823, hsa-mir-340, hsa-mir-6804,
hsa-mir-3150b, hsa-mir-4781, hsa-mir-1236, hsa-mir-580, hsa-mir-933, hsa-mir-638, hsa-mir-6759, hsa-mir-140, hsa-mir-6834, hsa-mir-6853, hsa-mir-6852, hsa-mir-10b, hsa-mir-122, hsa-mir-6797, hsa-mir-8085, hsa-mir-6770-1, hsa-mir-569, hsa-mir-3189, hsa-mir-4300, hsa-mir-8077, hsa-mir-1180, hsa-mir-6084, hsa-mir-556, hsa-mir-6133, hsa-mir-5697,
hsa-let-7i, hsa-mir-6883, hsa-mir-4257, hsa-mir-4701, hsa-mir-6866, hsa-mir-499a, hsa-mir-3115, hsa-mir-4743, hsa-mir-125b-2, hsa-mir-603, hsa-mir-24-1, hsa-mir-3173, hsa-mir-6839, hsa-mir-6846, hsa-mir-921, hsa-mir-4756, hsa-let-7f-1, hsa-mir-6515, hsa-mir-30b, hsa-mir-4709, hsa-mir-34a, hsa-mir-6873, hsa-mir-186, hsa-mir-192, hsa-mir-5001,
hsa-mir-548a-3, hsa-let-7d, hsa-mir-3130-2, hsa-mir-765, hsa-mir-3655, hsa-mir-7976, hsa-mir-6864, hsa-mir-4320, hsa-mir-208b, hsa-mir-6817, hsa-mir-548aq, hsa-mir-6125, hsa-mir-6802, hsa-mir-3653, hsa-mir-6766, hsa-mir-3146, hsa-mir-1302-11, hsa-mir-6747, hsa-mir-5091, hsa-mir-3153, hsa-mir-4748, hsa-mir-5094, hsa-mir-99a, hsa-mir-6511a-1, hsa-mir-6825,
hsa-mir-6723, hsa-mir-4723, hsa-mir-3140, hsa-mir-194-2, hsa-mir-1295b, hsa-mir-4485, hsa-mir-4453, hsa-mir-3160-1, hsa-mir-6770-3
